# carnitine transmembrane transport

Organism: Homo sapiens
Source: Harmonizome dataset GO Biological Process Annotations 2015
Set type: biological process

The directed movement of carnitine across a membrane. (Gene Ontology, GO_1902603)

Genes (12):
ACACB, SLC22A16, PRKAG2, CPT2, SLC22A5, PRKAB2, SLC25A20, SLC22A4, ACACA, PRKAA2, CPT1A, CPT1B

Link: http://amigo.geneontology.org/amigo/term/GO:1902603
